MARK4 (microtubule affinity regulating kinase 4)
Homo sapiens, KEA3, ARCHS4.coexp library

Content: genes co-expressed with the kinase across public RNA-seq samples

Co-expressed genes (300):
ABR, ACAP3, ADAM11, ADAMTS7, ADD1, ADGRB2, ADGRL1, AGAP1, AGAP3, AHDC1, ANKRD11, ANO8, AP3D1, APC2, APLP1, APP, ARHGAP33, ARHGAP35, ARHGEF25, ARHGEF4, ARL8A, ARVCF, ASPNAT, ATN1, ATP13A2,
ATP1A3, ATP6V0C, ATXN2L, ATXN7L3, B3GAT1, B4GALNT4, B4GALT2, BAG6, BCAR1, BRSK1, BRSK2, BTBD2, CA11, CACNB3, CACNG7, CADM4, CALM3, CAMTA2, CARM1, CASKIN1, CBARP, CCDC106, CDC42BPB, CDK5R2, CELF3,
CEP170B, CERS1, CIZ1, CLIP2, CLIP3, CLSTN1, CLSTN3, CNIH2, CNTNAP1, CPLX1, CRTC1, CSNK1E, CSNK1G2, CTDNEP1, CTIF, CTXN1, DAB2IP, DAPK3, DDN, DGKZ, DIRAS1, DLG4, DLGAP3, DLGAP4, DNAJB2,
DNAJC5, DNM1, DPYSL3, DTX3, DUSP8, DVL1, DYNLL2, ELAVL3, EPB41L1, EPN1, ERF, EVI5L, EXTL3, FAM131B, FAM168A, FAM171A2, FAM219A, FBRS, FBRSL1, FBXL16, FBXL19, FOXP4, FSCN1, GABBR1, GDI1,
GIT1, GNAO1, GNAS, GNB1, GNB2, GPC1, GPSM1, GRIK5, GRIN1, GRINA, GSK3A, H1-10, HCN2, HDAC5, HNRNPUL1, HNRNPUL2, HS6ST1, INTS1, IQSEC2, IRF2BP1, JPH4, KCNJ4, KCNQ2, KCTD17, KDM4B,
KHSRP, KIF1A, KIF3C, KIF5C, KLC2, KLF16, KMT2B, KNDC1, LIMK1, LINGO1, LLGL1, LMTK3, LRP3, LRRC4B, LSM14B, LYNX1, LZTS2, MAP2K2, MAP3K10, MAP6, MAP7D1, MAPK11, MAPK8IP1, MAPK8IP2, MAPK8IP3,
MAPRE3, MAPT, MED25, MEGF8, MGAT5B, MGRN1, MIB2, MIDN, MINK1, MLLT1, MPRIP, MTA1, MTSS2, MXD4, NACC1, NCDN, NCOR2, NCS1, NELFB, NEURL4, NFE2L1, NISCH, NLGN2, NRXN2, NSMF,
NUMBL, NYAP1, OBSL1, PABPN1, PACS1, PACS2, PACSIN1, PALM, PANX2, PBX2, PCGF2, PDZD4, PI4KA, PIANP, PIK3R2, PIP4K2B, PIP5K1C, PITPNM1, PKD1, PLCG1, PLEKHM2, PLPPR2, PLXNA1, PPDPF, PPFIA3,
PPP1R12C, PPP1R9B, PPP2R5B, PRKACA, PRKCSH, PRR12, PRR36, PRRC2A, PRRC2B, PRRT2, PSD, PTMS, PTOV1, PTPN23, PTPRS, RAB11B, RAB11FIP3, RAB3A, RAB6B, RAI1, REEP2, RERE, REXO1, RFNG, RIMS3,
RIMS4, RNF187, RTN2, RUNDC3A, SBF1, SBK1, SCAF1, SCAMP5, SCRIB, SELENON, SEMA6C, SEPTIN3, SEPTIN5, SEZ6L2, SF3A2, SGSM2, SH3GL1, SIN3B, SKI, SLC25A23, SLC8A2, SMARCA4, SNPH, SOX12, SPTAN1,
SPTBN2, SREBF2, SSBP3, SSBP4, STK11, STMN3, STRN4, STX1B, SV2A, SYMPK, SYN1, SYNGAP1, SYNPO, TAOK2, TBC1D10B, TBKBP1, THRA, TLE5, TMEM132A, TMEM151B, TMEM184B, TMEM259, TNK2, TNPO2, TNRC18,
TOM1L2, TRIM8, TSC2, TTBK1, TTYH3, UBE2M, ULK1, UNC5A, USF2, WDTC1, WIZ, WNK2, YWHAG, ZBTB47, ZC3H7B, ZDHHC8, ZER1, ZFAND3, ZMIZ2, ZNF219, ZNF316, ZNF358, ZNF618, ZNF768, ZNF865
